Set: Warsaw breakage syndrome
Species: Homo sapiens
Database: Enrichr library Jensen DISEASES
Set type: genes associated with a disease
Resource: http://diseases.jensenlab.org/

Genes (9):
TIMELESS TWNK POLR1A RTEL1 ENY2 CBX1 DDX11 ERCC2 BRIP1
